Cell type: Glutamatergic, Brain
Species: Mus musculus
Database: singleCellBase
Papers: Molecular Fingerprint and Developmental Regulation of the Tegmental GABAergic and Glutamatergic Neurons Derived from the Anterior Hindbrain
Tissue: Brain

Markers, PMID 33053343 (1):
- Vsx2 (visual system homeobox 2)
